Organism: Homo sapiens
Source: Orphanet rare diseases and associated genes

Associated genes (1):
- AGPS (alkylglycerone phosphate synthase): disease-causing germline mutation(s), PMID:21990100

Disease: Rhizomelic chondrodysplasia punctata type 3
Identifier: ORPHA:309803
Parent terms: is a Rhizomelic chondrodysplasia punctata
